# SH3KBP1

Organism: Homo sapiens
Source: miEAA, miRTarBase mature

microRNAs (14):
hsa-miR-1305 hsa-miR-1914-5p hsa-miR-19a-3p hsa-miR-19b-3p hsa-miR-218-5p hsa-miR-335-3p hsa-miR-3609 hsa-miR-4775 hsa-miR-548ah-5p hsa-miR-548az-5p hsa-miR-548t-5p hsa-miR-5692a hsa-miR-590-3p hsa-miR-607
